Organism: Homo sapiens
Source: KEA3, GTEx.coexp library
Content: genes co-expressed with the kinase across GTEx samples

Co-expressed genes (300):
ABHD8, ABI2, ACOT7, ACTL6B, ACTR3B, ADGRA1, ADGRB1, ADGRB2, ADGRB3, AJAP1, AK5, ANKS1B, APBA1, APC2, ARF3, ARHGEF9, ARNT2, ASIC1, ASPNAT, ASTN1, ATCAY, ATL1, ATP2B3, ATP6V1H, B4GALNT4,
B4GAT1, BAIAP2-DT, BRINP1, BRINP2, BRSK1, BTBD9, C11orf87, C1QTNF4, C2orf80, CA11, CACNA1E, CACNG3, CACNG7, CADM2, CALM3, CAMK1G, CAMK2N1, CAMKK1, CAMKV, CASKIN1, CCDC106, CDH8, CDH9, CDIP1, CDK5,
CDK5R1, CDK5R2, CELF4, CELF5, CEND1, CEP15, CGREF1, CHN1, CHRM1, CHRNB2, CHST10, CLIP3, CNNM1, CNTNAP2, COL26A1, CORO2B, CPLX1, CPNE6, CPT1C, CRACDL, CSMD1, CSMD2, CSMD3, CSRNP3, CTNNA2,
CTNND2, CTXN2, CYP46A1, DCLK2, DCTN1-AS1, DCX, DLG2, DLG4, DLGAP2, DLGAP3, DPF1, DPP10, EFNB3, EFR3B, ELFN2, EPB41L1, EPHX4, FAIM2, FAM168A, FAM171A2, FAM171B, FAM81A, FBLL1, FBXL16, FBXO41,
FMN2, FOXG1, FRMPD4, FRRS1L, FSD1, FXYD7, GABBR1, GABRA2, GABRB3, GABRG2, GAD1, GAP43, GDAP1, GDAP1L1, GDI1, GLRB, GNAO1, GNB1, GNG3, GPR158-AS1, GPR45, GRIA2, GRIA3, GRIN1, GRIN2B,
HAR1B, HCN2, HECW1, HPCAL4, HRH3, HSD11B1L, IDS, INA, IQSEC2, ITPKA, JAKMIP1, JPH3, JPH4, KBTBD11, KCNA2, KCNAB2, KCNF1, KCNH3, KCNIP4, KCNJ4, KCNK4, KCNQ3, KCTD16, KIAA0319, KIAA1549L,
KIF1A, KIF3C, KIF5A, KIRREL3, LANCL2, LGI1, LGI3, LIN28B-AS1, LINC01122, LINC02389, LINGO1, LMTK3, LRRC4B, LRRC4C, LRRC7, LRRTM1, LRRTM2, LRRTM3, LRRTM4, LRTM2, LSAMP, MAGEE1, MAP1A, MAP2, MAP3K10,
MAP7D2, MAPK10, MAPT, MCF2L2, MEGF8, MGAT3, MGAT5B, MIR124-2HG, MMP17, MORN4, MYO5A, MYT1L, NAP1L2, NCAM2, NCDN, NCS1, NECAB2, NETO1, NGEF, NIM1K, NLGN3, NOVA2, NRCAM, NRG3, NRGN,
NRSN1, NRSN2, NSF, NSG2, NYAP1, PACSIN1, PCDH8, PDZD4, PGBD5, PHF24, PHYHIP, PIANP, PIN1, PLPPR5, PNMA2, PNMA8B, PPFIA2, PPP1R16B, PPP2R2B, PPP2R2C, PPP3CA, PPP3R1, PREPL, PRKACB, PRKAR1B,
PRKCB, PRMT8, PRRT1, PRRT3, PSD, PTPRN2, R3HDM1, RAB3A, RAB6B, RASGEF1A, REEP2, RGS7, RIMKLA, RIMS3, RIMS4, RNF208, RNFT2, RPH3A, RTN3, RUNDC3A, SCAMP5, SCG3, SCN1A, SCN2B, SEPTIN3,
SEPTIN5, SERP2, SH2D5, SHISA7, SLC1A2, SLC24A2, SLC25A23, SLC35F1, SLC4A10, SLC6A1, SLITRK5, SMIM45, SNN, SNPH, SNTG1, SNX32, SORCS3, ST8SIA3, STK32C, STMN3, SULT4A1, SV2A, SVOP, SYN1, SYN2,
SYN3, SYNGR3, SYT11, SYT3, SYT5, TAGLN3, THY1, TMEM132A, TMEM132B, TMEM132D, TMEM271, TMEM59L, TMOD2, TPPP, TSPAN7, TTBK1, VAMP2, VSTM2A, VSTM2A-OT1, VSTM2B, WASF1, WNT10B, YJEFN3, ZDHHC22, ZNF365

Kinase: CIT (citron rho-interacting serine/threonine kinase)
